Transcription factor: RBPJ (recombination signal binding protein for immunoglobulin kappa J region)
Species: Homo sapiens
Database: ChEA3 tissue library, innate immunity
Content: genes co-expressed with the factor in samples of this tissue

Co-expressed genes (300):
TMEM236, CLEC7A, ARHGAP18, UBE2W, LPP, GNAQ, MRC1, PRKD3, FGL2, TAPT1, BLTP2, CBL, ADAMTSL4, LPCAT2, PHTF2, ADO, CD200R1, FOXN3, CCSAP, SYNJ1, ALOX15, GAPVD1, FAR1, PIKFYVE, SUCNR1,
RRP1B, SPN, PPIP5K2, GASK1A, CTNNAL1, EVI5, ITPRIPL1, SLX4, RANBP2, KCNK6, PTPRO, SLC44A1, IPCEF1, BMP2K, ACER3, PICALM, MCUR1, EGR2, HACD2, CCNH, FOXJ2, ARPIN, STIM2, CASS4, PPM1F,
NUFIP2, CTSC, EVL, BLOC1S6, EEF2K, ATM, NLK, ITGAM, BIRC6, GRK3, HOOK3, TPP2, DOCK11, DUOX2, TUT7, FCER2, INIP, CD209, HOMER2, TMEM45B, PAK2, FGD4, RYK, GPD1L, DIAPH1,
DUOXA2, MAN1C1, ACAP2, ZNF106, CTTNBP2, TXNIP, CXCR2P1, SNX13, SPOPL, POU5F1P3, TRPV1, SHPK, SNX30, AKAP5, APOL4, SNX14, KLHL2, IL27RA, RAP1GAP, ROCK1, NAIP, ASAP1, GALNT18, CD1B, SEPSECS,
PTPRE, MOB3B, RFXAP, TAL1, SUFU, EPS15, SF3B1, ATXN1, CREBL2, SULF2, SLC9A5, ATP10D, CABIN1, ZNF808, TOR1AIP2, ZNF518A, VCL, CLEC10A, DBT, SOS2, ZNF609, SLC25A48, EMB, CCNY, SP1,
GCC2, PPM1L, CD1A, MTDH, SCAF11, ARL5A, TRAPPC11, RP11-136C24.3, RREB1, HECA, BAG4, B3GNT5, KIAA1671, CITED2, POLD1, NPR1, TPRG1, IDH1, KMT2C, NEMF, SNX5, QSER1, CLTC, PRG3, CARD8,
CDK19, ZNF217, F13A1, NCKAP1L, MOB1A, C9orf72, COX18, XKR3, ZNF652, TET3, CD1E, CMTM6, HLA-DPA1, CPOX, CISH, RBMS2, MFSD6, HPS5, RP5-850E9.3, DUOXA1, CLEC4A, MTMR6, FOXQ1, GPT, RP11-598P20.3,
DUOX1, FFAR4, ZBTB1, GGT5, NSD1, DPP8, LCORL, SLC30A4, SLC27A3, CRYBG3, MBNL2, MAP3K2, MICAL2, NRP1, VPS45, ESPNL, ADCY7, SPG11, TACSTD2, THOC1, TRAPPC8, NFATC3, AFF1, TASOR, AP2M1,
NUP43, WNK1, MAPK1, ATP7A, ZFAND5, STAC, PPP1R12A, TGFBR1, AGO4, PRR14L, FCHO1, LRRC8C, CLEC16A, RAP2A, MBNL1, MAF, IKZF4, QPRT, ACTR2, ZBTB44, ARL6IP5, GABPA, BTBD1, ANKRD13A, WDFY3,
STARD7, DNAJB14, BICD2, MARF1, GPAT3, CNBP, KIF5B, SETX, IQGAP1, WIPF1, VHL, CEBPA, PER2, CDR2L, CCL18, HEMK1, AHNAK, GCSHP4, DOCK10, MTMR10, GALNT1, CEP85, TMT1A, CARD9, TGFBR2,
AHR, ZBTB7B, MID2, LIPA, AQP3, EIF2S3, PRAG1, RBM26, RUFY4, ABHD10, REEP3, PTPRC, LONP2, ZNF561, CD74, CCDC88A, N4BP2L2, RP11-404O13.4, RAB31, MAN2A1, SLC12A6, RHOT1, NARS1, RNPC3, CD226,
PAPOLA, LRP5L, SPINT2, LRRFIP1, TBC1D14, TTC7A, DOK2, SUOX, FURIN, CSNK1A1, CLEC4G, ITIH6, TNRC18, DUXAP2, CHRND, UGGT1, NMNAT3, PPIL3, SMARCA2, ZNF641, WDR26, PRORP, TRBV26OR9-2, ASXL2, PARM1
